microRNA set: FAM193B
Species: Homo sapiens
Database: miEAA, NPInter mature

microRNAs (12):
hsa-miR-129-5p, hsa-miR-1298-5p, hsa-miR-378a-5p, hsa-miR-378b, hsa-miR-378c, hsa-miR-378d, hsa-miR-378e, hsa-miR-378f, hsa-miR-378h, hsa-miR-378i, hsa-miR-422a, hsa-miR-93-3p
